# detection of calcium ion

Organism: Sus scrofa
Source: Gene Ontology annotations
Aspect: biological process
Evidence codes: IBA biological aspect of ancestor; IEA electronic annotation; ISS sequence or structural similarity

The series of events in which a calcium ion stimulus is received by a cell and converted into a molecular signal.

Genes annotated directly (2):
- CASR (calcium sensing receptor): involved in, ISS; IBA
- RYR2 (ryanodine receptor 2): involved in, IEA

Genes annotated directly: involved in, IBA; IEA (4):
- KCNMB1 (potassium calcium-activated channel subfamily M regulatory beta subunit 1)
- KCNMB2 (potassium calcium-activated channel subfamily M regulatory beta subunit 2)
- KCNMB3 (potassium calcium-activated channel subfamily M regulatory beta subunit 3)
- KCNMB4 (potassium calcium-activated channel subfamily M regulatory beta subunit 4)

Identifier: GO:0005513
Synonyms: Ca2+ ion detection; calcium ion detection; calcium ion sensing; detection of Ca2+ ion
Parent terms: is a detection of chemical stimulus; is a response to calcium ion
